# membrane protein ectodomain proteolysis

Organism: Bos taurus
Source: Gene Ontology annotations
Aspect: biological process
Evidence codes: IBA biological aspect of ancestor; IEA electronic annotation; ISS sequence or structural similarity

The proteolytic cleavage of transmembrane proteins and release of their ectodomain (extracellular domain).

Genes annotated directly (6):
- ADAM10 (ADAM metallopeptidase domain 10): involved in, ISS; IBA; IEA
- ADAM19 (ADAM metallopeptidase domain 19): involved in, IBA
- BACE1 (beta-secretase 1): involved in, IBA
- PSEN1 (presenilin 1): involved in, ISS; IBA
- PSEN2 (presenilin 2): involved in, IBA; IEA
- RBMXL2 (RBMX like 2): involved in, ISS

Genes annotated directly: involved in, IEA (6):
- ADAM17 (ADAM metallopeptidase domain 17)
- APH1A (aph-1 homolog A, gamma-secretase subunit)
- DAG1 (dystroglycan 1)
- MYH9 (myosin heavy chain 9)
- PRTN3 (proteinase 3)
- SPPL2B (signal peptide peptidase like 2B)

Identifier: GO:0006509
Synonyms: ectodomain cleavage
Parent terms: is a membrane protein proteolysis
Child terms with annotated genes: constitutive protein ectodomain proteolysis (1)
